Organism: Homo sapiens
Source: Harmonizome dataset PFOCR Pathway Figure Associations 2023
Set type: pathway

Genes (9):
MAG, RHOJ, MAPK10, MAPK13, JUN, RAC2, MAL, FAP, MAPT

Gene set: PMC2593012__F3
Gene expression data mapped on the mouse insulin signaling pathway (Pathway Figure Optical Character Recognition, )
Study: PMC2593012
Link: https://pfocr.wikipathways.org/figures/PMC2593012__F3.html
